NID2 (Homo sapiens): relations recorded in curated interaction databases

NID2 interacts with AGRN (BioGRID) [PMID 29872149, 33961781]; ANKRD13D (BioGRID) [PMID 32296183]; CCDC71 (BioGRID) [PMID 33961781]; CCN3 (BioGRID) [PMID 32296183]; CGB3 (BioGRID) [PMID 33961781]; CGB5 (BioGRID) [PMID 33961781]; CGB8 (BioGRID) [PMID 33961781]; COL13A1 (HPRD) [PMID 11956183]; COL1A1 (BioGRID) [PMID 9733643]; COL4A1 (BioGRID) [PMID 9733643]; CRTAP (IntAct/BioGRID) [PMID 30021884]; CUL3 (BioGRID) [PMID 35563538]; DEFA1 (IntAct/BioGRID) [PMID 28514442, 33961781]; DEFA1B (IntAct/BioGRID) [PMID 28514442, 33961781]; E2F4 (BioGRID) [PMID 35253629]; ELN (BIND/BioGRID/HPRD) [PMID 10544250]; EPHA7 (IntAct/BioGRID) [PMID 28514442, 33961781]; ETV6 (IntAct/BioGRID) [PMID 26186194, 28514442, 33961781]; FBXO2 (BioGRID) [PMID 33961781]; FGF4 (BioGRID) [PMID 33961781]; GNE (BioGRID) [PMID 32296183]; GPR183 (IntAct/BioGRID) [PMID 26186194, 28514442]; HADHA (BioGRID) [PMID 33961781]; HOXC8 (BioGRID) [PMID 32296183]; HSPG2 (BioGRID/HPRD) [PMID 9733643, 11493006].
NID2 interacts with KLKB1 (BioGRID) [PMID 33961781]; KPRP (BioGRID) [PMID 32296183]; KRTAP1-3 (BioGRID) [PMID 32296183]; KRTAP10-3 (BioGRID) [PMID 25416956]; KRTAP6-2 (BioGRID) [PMID 32296183]; LAMA1 (BioGRID) [PMID 33961781]; LAMA4 (BioGRID) [PMID 33961781]; LAMA5 (BioGRID) [PMID 33961781]; LAMB1 (BioGRID) [PMID 33961781]; LAMB2 (BioGRID) [PMID 33961781]; LAMC1 (BioGRID/HPRD) [PMID 9733643, 33961781]; LCE1A (BioGRID) [PMID 32296183]; LGALS1 (BioGRID) [PMID 33961781]; LGALS3 (IntAct/BioGRID) [PMID 26186194, 28514442, 33961781]; LGALS7 (BioGRID) [PMID 33961781]; LGALS7B (BioGRID) [PMID 33961781]; LGALS9 (IntAct/BioGRID) [PMID 26186194, 28514442, 33961781]; LLCFC1 (BioGRID) [PMID 33961781]; LRRTM4 (BioGRID) [PMID 33961781]; LSM12 (BioGRID) [PMID 33961781]; LY86 (BioGRID) [PMID 33961781]; LYG2 (IntAct/BioGRID) [PMID 28514442, 33961781]; MAML3 (BioGRID) [PMID 32296183]; MANEA (BioGRID) [PMID 33961781]; MATN2 (BioGRID) [PMID 33961781].
NID2 interacts with MDK (BioGRID) [PMID 10772929]; NID1 (BioGRID) [PMID 33961781]; OLFM4 (IntAct/BioGRID) [PMID 26186194, 28514442, 33961781]; OSBPL3 (BioGRID) [PMID 33961781]; PILRA (IntAct/BioGRID) [PMID 26186194, 28514442, 33961781]; PITRM1 (BioGRID) [PMID 33961781]; PITX1 (BioGRID) [PMID 32296183]; PLSCR4 (BioGRID) [PMID 32296183]; POTEI (BioGRID) [PMID 33961781]; PPIB (BioGRID) [PMID 33961781]; PTPRK (IntAct/BioGRID) [PMID 28514442]; RAMP1 (BioGRID) [PMID 33961781]; RBP3 (BioGRID) [PMID 32296183]; SKIL (IntAct/BioGRID/HPRD) [PMID 15231748]; SLURP1 (BioGRID) [PMID 33961781]; SUSD4 (IntAct/BioGRID) [PMID 26186194, 28514442, 33961781]; TAFAZZIN (IntAct/BioGRID) [PMID 26186194, 28514442, 33961781]; TFG (BioGRID) [PMID 32296183]; TMED4 (BioGRID) [PMID 33961781]; TMED7 (BioGRID) [PMID 33961781]; TMEM25 (IntAct/BioGRID) [PMID 26186194, 28514442, 33961781]; TNC (BioGRID) [PMID 21349332]; TNIP1 (IntAct/BioGRID) [PMID 30561431]; TNIP2 (IntAct/BioGRID) [PMID 30561431]; TRIM33 (BioGRID) [PMID 31753913].
NID2 interacts with UNKL (BioGRID) [PMID 32296183]; WDR76 (BioGRID) [PMID 31353912]; ZNF581 (BioGRID) [PMID 32296183]; ZNF774 (BioGRID) [PMID 32296183].